Set: Increased Circulating Insulin-Like Growth Factor I Level MP:0004702
Species: Mus musculus
Database: Enrichr library MGI Mammalian Phenotype Level 4 2024
Set type: genes associated with a phenotype
Resource: http://www.informatics.jax.org/

Genes (9):
- Abcg2 (ATP binding cassette subfamily G member 2 (Junior blood group))
- Esr2 (estrogen receptor 2 (beta))
- Il1r1 (interleukin 1 receptor, type I)
- Lif (leukemia inhibitory factor)
- Ncoa3 (nuclear receptor coactivator 3)
- Npy2r (neuropeptide Y receptor Y2)
- Pik3r1 (phosphoinositide-3-kinase regulatory subunit 1)
- Pyy (peptide YY)
- Wfs1 (wolframin ER transmembrane glycoprotein)
